Organism: Mus musculus
Source: Enrichr library Allen Brain Atlas
Set type: genes expressed above or below the brain average in a brain structure
Resource: http://www.brain-map.org/

Up-regulated or higher (301):
Ildr1, Or51b6, Rnf43, Cyth3, Ablim1, Impdh1, Tmem145, Snai1, Rnf19b, Igfals, Plxdc1, Tex13a, Stk17b, Coro2b, Zcchc8, Cnksr3, Zfp518a, Astn2, Smc1b, Nobox, Zmiz1, Bdkrb1, Ntn3, Col18a1, KIAA0247,
Specc1, Plcb3, Grik2, Rgl3, Papss2, Gfm2, C20ORF173, Pde5a, Patl1, Rasal3, Pcdhga8, Tnc, Snai2, Os9, Fam117a, Ptprc, Lrrc18, Pspc1, Piwil4, C14ORF39, Git2, Pcdhgc3, Ptger3, Ankrd53, Slc4a4,
Rtel1, Dgkd, Ptprm, Zfp687, Nfia, MORC2, Ms4a13, Lfng, Pomc, Il2rb, Mmp25, Ptprz1, Hyls1, Tex261, Fam107b, Cd300a, Six2, Snrk, Syvn1, Gpr63, Pitpnm1, Homer3, Tmem89, Metrn, Pappa2,
Prpf38b, Cdon, Zfp488, Nrtn, Pou5f1, Dao, Nckap5, Opn3, Hipk2, Gna13, Zfp36l1, Incenp, Morc4, Kcna10, Slc35c1, Max, Plekhg6, Prdm14, Rdh11, Atxn7l1, C3ORF58, Htr1b, Cep76, Mpp7, Phc2,
Ephx3, Tjp2, Pcp2, Taf4b, Arhgap31, Rims2, Cdt1, Dap, Kcnk1, Pcsk6, Atp2b3, Srgap2, Hepacam, Selenom, Nkain4, Atn1, Kitl, Ambn, Pycr1, Fgf7, Tmc7, Asph, Smc6, Unk, Fbxl18,
Reln, Kank2, Icmt, Foxa2, Nfe2, CLCA4, Arap1, Dusp5, Gal3st3, Itpripl2, Grid2, Slc12a7, Dnm3, Calb2, Nipal4, Hcrtr2, Pex10, Pelp1, Vim, Kiss1r, Erc1, Grm4, Sned1, Timp4, C6ORF136,
Rai2, Spatc1, Phactr4, Hif3a, Nbr1, Exph5, Ptch1, ZNF717, Mmp24, Mtus1, Dkk4, Cadm3, Pla2g2f, Zic2, Frs2, Arhgap33, Gng13, Rps6ka1, Zbtb46, Lgr6, Arhgap5, Tmem154, Slc9a3, Phf3, Fem1c,
Hsd11b1, Pogk, Neurod1, Lgi4, Stk32b, C9ORF131, Aff1, Cbln1, St8sia2, Isx, Creg1, Rhod, Strn3, Ptprr, Camkk2, En2, Hbegf, Psd2, Stk36, Dpy19l2, Lgr4, Hcn4, LOC100507656, Slc40a1, Etv4,
Calcrl, Chn2, Smarcd2, Paqr6, Mpzl1, Rfx4, Iglon5, Trip13, C1ORF21, Robo4, Odf2, Grin2c, Tbx10, KIAA2026, Fam107a, Nat8b-ps, Il16, Cbln3, Cep295nl, Galnt13, Gprc5c, Dpf3, Slc13a2, Kcnt1, Pon3,
Trim3, H4c16, Pcsk4, SLCO1A2, Card6, Prex2, Ca4, Pla2g2e, Ntn1, Stap2, Trpc3, Or4k1, Them4, Pkp3, Wnt3, Treml1, Zic1, Tmem177, Ptprb, Foxd4, Casq2, Fgd3, Wdr36, Man2a2, Ciz1,
Triobp, Clec16a, B3gnt5, Krt5, Pbk, Syne1, Glipr1l2, Brms1, Als2, Chd7, Hopx, Prdm16, Kcnc1, Kcnn3, Cep72, Ppp6r2, Mybpc3, Ubn2, Cherp, Cdc42ep4, Vav3, Mlph, Slc22a4, Slc1a6, Appl2,
Cdh15, Btg1, C15ORF41, Acot2, Or4e2, Adcy10, Mdk, Gdf10, B3galnt2, Vwa5b1, Pax3, Lhx1, Sox14, Pim1, Pcgf2, Mesp2, Rundc3b, Ttll5, Otog, A2m, Dnajc3, Pepd, Slc41a3, Atp2a3, C7ORF62,
St3gal2

Down-regulated or lower (300):
Rpl23, Bin1, Pcsk2, Chrna2, Gjb3, Arvcf, Csmd3, Bmpr2, Cacnb3, Akt1, Lrp11, Ppia, Tmod2, Klhdc8a, Sntg1, Nol6, Actl6b, Lrrc7, Rpl8, Trerf1, Rgs4, Pcdh11x, Akap11, Rps6, Csnk1e,
Clta, Nxf1, Cox19, Nova1, Rars1, Psma6, Bscl2, Tmeff1, Pip4p1, Sgsm1, Armcx2, Pnma8b, Atp5mf, Atp6v1h, Rpl24, Ddhd1, Cox7a2l, Phf12, Keap1, Ap2m1, Jam3, Cer1, Rpf2, Ntpcr, Nsfl1c,
Copg2, Camkk1, Rab27b, Col16a1, Shc3, Fam98c, Fsd1, Mmachc, Fam50a, Vamp5, Lrp3, Zfyve16, Cpne6, Hsf4, Rpl10, Dhx9, Mospd3, Ube3a, Fcho1, Gpx4, Drc3, Resp18, Ndufb9, Sh3pxd2b, Rasgrf2,
Rps14, Marcksl1, Agpat4, Vsnl1, Adh5, Arf5, Swi5, Pld3, Sumo1, Vgf, Churc1, Carmil3, Ccdc81, Atp6v1a, Rasgrf1, Snapc1, Fstl5, Hk1, Cdk9, Ttc7, Smurf1, Rufy2, Hdac11, Tra2b, Stk32c,
Dvl1, Tmem59, Sult4a1, Eif2b5, Megf8, Tro, Exosc5, Galntl6, Gps1, Matk, Mapk8ip3, Stmn1, Rabac1, Etnk1, Pcsk1n, Phax, Nipal3, Camta1, Rpl27a, Cmas, Slc25a11, Ipo4, Far1, Dnajc21, L1cam,
Hdac3, Sh3glb2, Sdf4, Cox7a2, Plekhb2, ZNF483, Ly6h, Gmfb, Atp13a2, Btrc, Frat1, Tbc1d14, Rhob, Fbxo3, Erbb4, Rpl37a, Atxn7l3, Fdps, Slc30a9, Cit, Tceal6, Hirip3, Pafah1b2, Kifc2, Rpap3,
Amotl1, Hs6st2, Tor1aip2, Pla2g6, Evl, Mest, Uchl1, Sf3a3, Cab39, Cyp51, St8sia3, Abcd1, Rpl6, Dpysl2, Olfm2, Scoc, Mapk11, Wrnip1, Pfdn5, Cbln2, Oscp1, Nop56, St3gal1, Slc6a7, Rpl7a,
Rcn2, Cox4i1, Shoc2, Fbxo25, Usp11, Ccdc124, Ep400, Crtac1, Hdac5, Naca, Wdr47, Rdx, Nap1l2, Rsad1, Zdbf2, Rps23, Rpl5, Adcy2, Tubb2a, Hap1, Txndc5, Prelid1, Ids, Actr10, Trim63,
Hectd2, Rps8, Necab2, Anapc2, Ankrd6, Kidins220, Sema6a, Obi1, Flot2, Thap4, Gabra3, H2az1, Cpsf2, Ylpm1, Ttc3, Oprl1, Pi4ka, Nrsn1, Stxbp6, Sart3, Sod1, Stard4, Scarb2, Gpc1, Pfn2,
Chst1, Dynll1, Wdr6, Nfrkb, Elavl2, Wdr35, Pam, Erap1, Atp8b2, Eif3d, Tfcp2, Ica1l, Stx16, Chd5, Eml2, Cacna1h, Dbnl, Blvra, Dpysl5, Ankrd11, Zwint, Uqcrc1, Atp8a2, Anapc5, Ralyl,
Col6a2, Ap3b2, Enpp5, Adck1, Tcea2, Vcp, Atg5, Ptprn, Rpl35a, Rps11, Ppp1r1a, Trp53bp1, Fscn1, Dync1h1, Slc22a17, Cacna2d1, Rps16, Zfp523, Cd200, Elp3, Lta4h, Phlpp2, Slc25a12, Cops6, Neto1,
Creg2, Psma7, Trim2, Oaz1, Tppp, Kif1a, Capn7, Tmem150a, Irx3, Enah, Zfp365, Tmem179, Rgs17, Stau2, Rps28, Rtn3, Mycbp2, Erh, Apc2, Eef1b2, Fto, Eif3l, Ift172, Noc3l, Snca

Gene set: Paramedian lobule
